Relations of Homo sapiens TG in curated interaction databases, through Pathway Commons

TG interacts with APCS (HPRD) [PMID 3211159]; ASGR1 (HPRD) [PMID 12477859]; CANX (HPRD) [PMID 10636893]; CRYM (BioGRID) [PMID 9328354]; CTSD (HPRD) [PMID 1939080]; CTSL (HPRD) [PMID 1939080]; EZH2 (BioGRID) [PMID 36517590]; HSP90B1 (HPRD) [PMID 9006956, 10049727]; HSPA5 (BioGRID/HPRD) [PMID 9006956, 10049727, 11294872]; HYOU1 (HPRD) [PMID 9006956]; KIF23 (BioGRID) [PMID 31586073]; LRP2 (HPRD) [PMID 9492085]; P4HB (BioGRID/HPRD) [PMID 10636893]; PDIA4 (HPRD) [PMID 9006956]; SORT1 (IntAct) [PMID 18687776].